Organism: Xenopus tropicalis
Source: Alliance of Genome Resources disease annotations
Evidence codes: IEA electronic annotation

Associated genes (1):
- nprl3 (NPR3-like, GATOR1 complex subunit): implicated via orthology, IEA based on NPRL3 (Hsa), Nprl3 (Dme)

Disease: familial focal epilepsy with variable foci 3
A familial focal epilepsy with variable foci that has material basis in heterozygous mutation in the NPRL3 gene on chromosome 16p13.
Identifier: DOID:0081423
Synonyms: FFEVF3; NPRL3-related condition
Parent terms: is a familial focal epilepsy with variable foci
